# protein-propionyllysine depropionylase activity (GO:0106231)

Organism: Homo sapiens
Source: miEAA, GO Annotations indirect mature

microRNAs (40):
hsa-let-7c-5p, hsa-miR-124-3p, hsa-miR-125a-5p, hsa-miR-125b-5p, hsa-miR-126-3p, hsa-miR-128-3p, hsa-miR-132-3p, hsa-miR-133b, hsa-miR-138-5p, hsa-miR-142-5p, hsa-miR-155-3p, hsa-miR-155-5p, hsa-miR-181a-5p, hsa-miR-181b-5p, hsa-miR-181c-5p, hsa-miR-192-5p, hsa-miR-199a-5p, hsa-miR-199b-5p, hsa-miR-200c-3p, hsa-miR-204-5p, hsa-miR-215-5p, hsa-miR-216a-5p, hsa-miR-217-5p, hsa-miR-22-3p, hsa-miR-221-3p,
hsa-miR-23b-3p, hsa-miR-29c-3p, hsa-miR-331-3p, hsa-miR-335-5p, hsa-miR-34a-3p, hsa-miR-34a-5p, hsa-miR-373-3p, hsa-miR-4474-5p, hsa-miR-449a, hsa-miR-449b-5p, hsa-miR-520c-3p, hsa-miR-543, hsa-miR-548at-5p, hsa-miR-9-5p, hsa-miR-92a-3p
